synaptobrevin 2-SNAP-25-syntaxin-1a-complexin II complex
Rattus norvegicus, Gene Ontology annotations

A SNARE complex that contains synaptobrevin 2 (VAMP2), SNAP-25, syntaxin 1a, and complexin II (or orthologs thereof).

Identifier: GO:0070033
Parent terms: is a SNARE complex
Aspect: cellular component
Evidence codes: IDA direct assay

Genes annotated directly (4):
- Snap25 (synaptosome associated protein 25): part of, IDA PMID:19132534
- Vamp2 (vesicle-associated membrane protein 2): part of, IDA PMID:19132534
- Cplx2 (complexin 2): part of, IDA PMID:19132534
- Stx1a (syntaxin 1A): part of, IDA PMID:19132534
